Gene set: PMC6896012 F1
Species: Homo sapiens
Database: Enrichr library PFOCR Pathways 2023
Study: PMC6896012
Set type: genes read from a pathway figure of a published paper
Resource: https://pfocr.wikipathways.org/

Genes (9):
BCR CAV1 CAV2 DAO HRC MAK MCU PLN TRDN
